congenital disorder of glycosylation type IIa
Drosophila melanogaster, Alliance of Genome Resources disease annotations

A congenital disorder of glycosylation type II that has material basis in an autosomal recessive mutation of the MGAT2 gene on chromosome 14q21.3.

Identifier: DOID:0070253
Synonyms: Alkuraya syndrome; carbohydrate-deficient glycoprotein syndrome, type 2; carbohydrate-deficient glycoprotein syndrome, type II; CDG2A; CDG IIA; CDGIIA
Parent terms: is a congenital disorder of glycosylation type II; is a autosomal recessive disease; is a Metabolic Bone Diseases
Evidence codes: IEA electronic annotation

Associated genes (1):
- Mgat2 (Mannosyl (alpha-1,6-)-glycoprotein beta-1,2-N-acetylglucosaminyltransferase): implicated via orthology, IEA based on MGAT2 (Hsa), Mgat2 (Mmu)
